Organism: Escherichia coli K-12
Source: Gene Ontology annotations
Aspect: molecular function
Evidence codes: EXP inferred from experiment; IBA biological aspect of ancestor; IDA direct assay; IEA electronic annotation

Genes annotated directly (2):
- metH: enables, IDA PMID:10978155; IDA PMID:23251906; IDA PMID:8572314; EXP PMID:8652590; 4 more
- metE (cobalamin-independent homocysteine transmethylase): enables, IDA PMID:8572314; IBA

GO term: methionine synthase activity
Catalysis of the reaction: (6S)-5-methyl-5,6,7,8-tetrahydrofolate + L-homocysteine = (6S)-5,6,7,8-tetrahydrofolate + L-methionine.
Identifier: GO:0008705
Synonyms: 5-methyltetrahydrofolate-homocysteine S-methyltransferase activity; cobalamin-dependent methionine synthase activity
Parent terms: is a S-methyltransferase activity
